cerebrospinal fluid contacting neuron
Danio rerio, Alliance of Genome Resources curated wild-type expression

Spinal cord interneuron located along the central canal that extends a microvilliated apical process into the cerebrospinal fluid and extends ascending axonal projections ventrally and ipsilaterally. CSF-cNs are GABAergic neurons that express PKD2L1 (TRPP3) channels and have been shown to be chemosensory and mechanosensory, responding to pH and osmolarity changes as well as mechanical stimuli associated with tail bending. CSF-cNs originate from two distinct progenitor domains, p3 and pMN. CSF-cNs project onto caudal primary (CaP motor neurons) and commissural primary ascending (CoPA) sensory interneurons within the escape circuit as well as onto V0-v interneurons within the slow swimming circuit.

Identifier: ZFA:0007120
Synonyms: CSF-cN; CSF-cNs
Parent terms: is a spinal cord interneuron; is a mechanoreceptor cell; is a chemoreceptor cell
Child terms with annotated genes: Kolmer-Agduhr neuron (13); ventral cerebrospinal fluid contacting neuron (4)
Aspect: zebrafish anatomy

Genes expressed here (3):
- urp2 (urotensin II-related peptide): (Hatching:Long-pec, RNA in situ) PMID:32409296
- urp1 (urotensin-related peptide 1): (Hatching:Long-pec, RNA in situ) PMID:33558126; (Hatching:Long-pec, RNA in situ) PMID:32409296; 1 more
- pkd2l1 (polycystic kidney disease 2-like 1): (Pharyngula:Prim-5, RNA in situ) PMID:31461644; (Pharyngula:Prim-5, RNA in situ) PMID:33558126

Further genes annotated to more specific terms (11):
gad1b, tal2, sox1a, pkd1l2a, gabra4, sim1a, gata3, sst1.1, gata2a, sox1b, tal1
